intracellular iron ion homeostasis
Schizosaccharomyces pombe, Gene Ontology annotations

A homeostatic process involved in the maintenance of a steady state level of iron ions within a cell.

Identifier: GO:0006879
Synonyms: cellular iron ion homeostasis
Parent terms: is a intracellular monoatomic cation homeostasis; is a inorganic ion homeostasis
Child terms with annotated genes: cellular response to iron ion starvation (7); iron import into cell (9)
Aspect: biological process
Evidence codes: EXP inferred from experiment; IBA biological aspect of ancestor; IEA electronic annotation; IGI genetic interaction; IMP mutant phenotype; IPI physical interaction; ISO sequence orthology

Genes annotated directly (10):
- atm1 (ABC family Fe transporter Atm1): involved in, IBA
- cuf1 (Cu-sensing transcription factor Cuf1): involved in, IMP PMID:10593913; IBA
- fep1 (Fe-sensing transcription factor Fep1): involved in, IMP PMID:12888492; IMP PMID:25806539; EXP PMID:37923140
- fra2 (iron-sensor Fra2): involved in, IPI with fep1 PMID:24897379; IMP PMID:25806539; IEA; IBA
- fxn1 (frataxin): involved in, IEA
- grx4 (CIA machinery monothiol glutaredoxin Grx4): involved in, IGI with fep1 PMID:21531205; IMP PMID:25806539; IBA; IEA
- isu1 (Fe-sulfur cluster assembly protein Isu1): involved in, IBA
- oct1 (peptidase Oct1): involved in, ISO
- php4 (CCAAT-binding factor complex repressor Php4): involved in, IMP PMID:25806539
- sib2 (ornithine N5 monooxygenase): involved in, IBA

Further genes annotated to more specific terms (10):
- str3 (siderophore-Fe(3+) transporter Str3)
- str2 (siderophore-Fe(3+) transporter Str2)
- frp1 (Fe(3+)-chelate reductase Frp1)
- fio1 (Fe transporter/Cu oxidase Fio1)
- fet4 (iron/zinc ion transporter)
- shu1 (protein Shu1)
- frp2 (ferric-chelate reductase Frp2)
- str1 (siderophore-Fe(3+) transporter Str1)
- fip1 (Fe permease Fip1)
- sib1 (ferrichrome synthetase Sib1)
